Organism: Drosophila melanogaster
Source: Gene Ontology annotations
Aspect: cellular component
Evidence codes: IBA biological aspect of ancestor; IDA direct assay; IPI physical interaction

Genes annotated directly (7):
- nAChRalpha2 (nicotinic Acetylcholine Receptor alpha2): part of, IDA PMID:10728888; IPI with nAChRalpha1 PMID:10820216; IBA
- nAChRalpha1 (nicotinic Acetylcholine Receptor alpha1): part of, IDA PMID:10728888; IPI with nAChRalpha2 PMID:10820216; IBA
- nAChRalpha6 (nicotinic Acetylcholine Receptor alpha6): part of, IDA PMID:19944756; IPI with nAChRalpha5, nAChRalpha7 PMID:22727315; IBA
- nAChRalpha4 (nicotinic Acetylcholine Receptor alpha4): part of, IDA PMID:11044730; IBA
- nAChRalpha7 (nicotinic Acetylcholine Receptor alpha7): part of, IPI with nAChRalpha5, nAChRalpha6 PMID:22727315; IBA
- nAChRalpha5 (nicotinic Acetylcholine Receptor alpha5): part of, IDA PMID:19944756; IPI with nAChRalpha6, nAChRalpha7 PMID:22727315; IBA
- nAChRalpha3 (nicotinic Acetylcholine Receptor alpha3): part of, IDA PMID:10728888; IDA PMID:9681478; IBA

Genes annotated directly: part of, IBA (4):
- nAChRbeta1 (nicotinic Acetylcholine Receptor beta1)
- nAChRbeta2 (nicotinic Acetylcholine Receptor beta2)
- NtR (NtR)
- nAChRbeta3 (nicotinic Acetylcholine Receptor beta3)

GO term: acetylcholine-gated channel complex
A homo- or hetero-pentameric protein complex that forms a transmembrane channel through which ions may pass in response to acetylcholine binding.
Identifier: GO:0005892
Synonyms: nicotinic acetylcholine-gated receptor-channel complex
Parent terms: is a monoatomic ion channel complex; is a plasma membrane signaling receptor complex
